diabetes, type 2; nephropathy in other diseases
Homo sapiens, Harmonizome dataset GAD Gene-Disease Associations

disease cluster belonging to disease group unknown (Genetic Association Database)

Set type: disease
Association: gene-disease associations curated from genetic association studies
Measurement: genetic association by data aggregation from genome-wide association and other genetic association studies

Genes (10):
INS, SDC2, TNFRSF1B, HNF1A, SOD2, GFPT2, PON1, GFPT1, ADM, TNFRSF1A
